enlarged seminal vesicle
Mus musculus (genes given as human orthologs), Harmonizome dataset MPO Gene-Phenotype Associations

increased size of one of the two folded, sac shaped, glands that is a diverticulum of the ductus deferens (Mammalian Phenotype Ontology, MP_0002997)

Link: http://www.informatics.jax.org/searches/Phat.cgi?id=MP:0002997
Set type: phenotype
Association: gene-phenotype associations from phenotyping studies of knockout mice
Measurement: association by various assays depending on phenotype

Genes (9):
LHCGR, CYP19A1, AFF4, CXCR2, CHST8, GAL, ATXN2, PRLR, SULT1E1
